# negative regulation of microtubule binding (GO:1904527)

Organism: Homo sapiens
Source: miEAA, GO Annotations indirect mature

microRNAs (18):
hsa-miR-147a hsa-miR-4531 hsa-miR-644a hsa-miR-574-5p hsa-miR-382-3p hsa-miR-4434 hsa-miR-1193 hsa-miR-6867-5p hsa-miR-7847-3p hsa-miR-335-5p hsa-miR-6770-5p hsa-miR-3650 hsa-miR-3911 hsa-miR-3974 hsa-miR-493-3p hsa-miR-4516 hsa-miR-5703 hsa-miR-370-5p
